gibberellin mediated signaling pathway
Arabidopsis thaliana, Gene Ontology annotations

The series of molecular signals generated as a consequence of gibberellin stimulus.

Identifier: GO:0010476
Synonyms: gibberellin-mediated signalling
Parent terms: is a hormone-mediated signaling pathway; part of cellular response to gibberellin stimulus
Child terms with annotated genes: gibberellic acid mediated signaling pathway (40)
Aspect: biological process
Evidence codes: IBA biological aspect of ancestor; IEA electronic annotation; IGI genetic interaction; IMP mutant phenotype

Genes annotated directly (10):
- AT2G16750 (kinase with adenine nucleotide alpha hydrolases-like domain-containing protein): involved in, IMP PMID:22492352; IBA
- AT5G06550 (transferring glycosyl group transferase): acts upstream of or within positive effect, IMP PMID:22483719
- GP ALPHA 1 (G protein alpha subunit 1): involved in, IEA
- AT5G63080 (2-oxoglutarate (2OG) and Fe(II)-dependent oxygenase superfamily protein): acts upstream of or within positive effect, IMP PMID:22483719 | involved in, IBA
- GID1B (alpha/beta-Hydrolases superfamily protein): acts upstream of or within, IGI with GID1A, GID1B, GID1C PMID:17521411
- GID1C (alpha/beta-Hydrolases superfamily protein): acts upstream of or within, IGI with GID1A, GID1B, GID1C PMID:17521411
- AT2G26130 (RING/U-box protein with C6HC-type zinc finger): involved in, IMP PMID:24388521
- ATARCA (Transducin/WD40 repeat-like superfamily protein): acts upstream of or within, IMP PMID:22951405
- AT4G35030 (Protein kinase superfamily protein): involved in, IBA
- GID1A (alpha/beta-Hydrolases superfamily protein): acts upstream of or within, IGI with GID1A, GID1B, GID1C PMID:17521411

Further genes annotated to more specific terms (39):
ZFP6, NF-YC4, ZFP5, CGA1, GA1, GASA4, GA3OX1, RGL1, RGL3, GA20OX1, PIL5, MYB0, LFY, NF-YC3, PIF3, MYB33, AT2G03500, MYB101, HY5, RGA1, SPY, TOPP4, SLY2, RGL2, NF-YC9,
AT3G03940, SLY1, MYB57, GAI, AT5G04010, AT5G18190, MYB65, MYB21, GASA6, MYB24, GA2, SHI, AT1G68360, GNC
